Compound: YW3-56 hydrochloride
Species: Homo sapiens
Database: Probes & Drugs

Targets (7):
- PADI2 (peptidyl arginine deiminase 2): biochemical pActivity 5.28
- PADI4 (peptidyl arginine deiminase 4): biochemical pActivity 5.54
- PADI6 (peptidyl arginine deiminase 6): biochemical pActivity 5.46
- PDE4A (phosphodiesterase 4A): biochemical pActivity 6.5
- PDE4B (phosphodiesterase 4B): biochemical pActivity 6.5
- PDE4C (phosphodiesterase 4C): biochemical pActivity 6.5
- PDE4D (phosphodiesterase 4D): biochemical pActivity 6.5
